valyl-tRNA aminoacylation (GO:0006438)
Homo sapiens, miEAA, GO Annotations indirect mature

microRNAs (9):
hsa-let-7e-5p hsa-miR-296-3p hsa-miR-324-3p hsa-miR-331-3p hsa-miR-484 hsa-miR-615-3p hsa-miR-760 hsa-miR-92a-3p hsa-miR-93-3p
